WAY-304041
Homo sapiens, Probes & Drugs

Targets (7):
- FBXO3 (F-box protein 3): biochemical pActivity 5.1
- TGR: biochemical pActivity 4.2
- MEN1 (menin 1): biochemical pActivity 4.4
- KMT2A (lysine methyltransferase 2A): biochemical pActivity 4.4
- ALDH1A1 (aldehyde dehydrogenase 1 family member A1): biochemical pActivity 4.6
- HPGD (15-hydroxyprostaglandin dehydrogenase): biochemical pActivity 4.5
- FFP: biochemical pActivity 5.1
